Organism: Homo sapiens
Source: ChEA3 tissue library, pancreas
Content: genes co-expressed with the factor in samples of this tissue

Co-expressed genes (300):
AC069368.3, PSMA8, TRBV5-1, RP11-294C11.5, ABCD2, IGKV1D-13, AC016700.6, RP11-1021N1.1, CCR3, TRGV4, BTLA, IGLV4-69, RP11-876N24.1, CD46P1, NCR1, RP11-1094M14.8, USP9YP14, LIPN, TCL1A, TRBV29-1, IGLV3-24, AC103563.4, AZU1P1, IGKV3-34, HMGN1P5,
IGKV1-8, IGLVIV-65, NEFLP1, RP11-393B14.2, RP11-294J22.5, MAGEB5, MRM3P2, DUX4L29, CALCP, IGHV1-46, DEFA4, OR2L2, TRAV23DV6, AC009541.1, ELK2AP, RP5-1055C14.6, RP11-498E11.2, CLDN25, DUX4L28, IGKV1D-37, OR4K12P, IL18RAP, TRBV6-4, RP11-434H6.2, MARK3P1,
DAMA-236L13.19, CTD-2547E10.6, AC015922.5, PPP1R11P2, IGLV3-16, IGLC5, LINC03043, C12orf42, RP11-347C12.8, IQCB2P, RP11-411B10.5, IGKV1D-43, AC007228.8, RP11-925D8.3, IGKV3D-20, KIR2DL2, OR10AH1P, TRBJ1-1, ANKRD36BP1, DDX11L16, MTCO1P48, RP13-52K8.1, TNFSF8, KRT126P, TRGJ1,
TRGJ2, RBMXL3, TRBV2, AC084121.17, IGKV3D-11, RPSAP50, RP11-53M11.5, KERA, RPSAP41, RP11-347C12.9, MRGPRD, CTD-2353N24.1, IGKV1-27, CYTIP, TRGV3, AC114812.10, RP1-153P14.3, PROK2, RUBCNL, MCF2, P2RY10, TRGC2, RPSAP59, CD80, TRAV4,
C1DP5, NUS1P4, TRGJP2, RP11-299L17.1, TMA16P1, GPR45, Z83313.1, RP11-569D9.5, ERICH4, IPCEF1, ARL11, IGKV1-33, CEACAM21, XXBAC-BPG170G13.31, RP11-75L1.2, RP11-321E2.2, ATP1B3P1, LTA, PYHIN1, BANK1, IGKJ2, CFAP161, OR5AK3P, RP4-613B23.5, MYL4,
ARHGAP15, SLAMF1, MYH8, TIPE2, STAP1, EFCAB13, IRAG2, TAFA1, KLHL14, DNMT3L, ABC12-47964100C23.1, KRT35, AP000361.2, MPO, NLRP9P1, AL078584.1, SH2D1B, RP6-60B16.1, RP11-56M3.1, VPREB3, KIR2DS2, CMTM2, GPR65, IGLV7-43, CTSG,
SAMSN1, GPR88, SCLT1, OR52K3P, GAPT, FCER1A, OR51K1P, AC008280.3, CAV3, TACR1, TRAV13-1, LOC100421166, IRF4, PTPRCAP, RP11-704M14.2, PTCHD3P2, RPL23AP2, RP11-367E12.4, GLYATL1B, BCL2, TPTE2P5, DDX11L1, C9orf153, TIFAB, ZCCHC7,
CXCR2, CTD-3092A11.3, TRBJ2-5, IGHV5-51, CCR12P, SNX29P1, RP11-465I4.3, TRAV38-1, SIRPD, TLR5, KLRB1, RP11-543P15.1, RP11-54D18.4, WIPF1, CD247, TMEM71, KIR3DL2, TRAF3IP3, TKTL1, CXCR1, RP11-142C4.4, NFATC3, RP11-34H11.3, TRAV1-2, TAGAP,
IGLV9-49, CD28, GUSBP6, KRTAP4-1, RP11-712B9.5, CLEC4A, BTK, TRBV10-2, PPP1R17, CD37, SH2D1A, LY86, FLI1, PDCL2, TRBV11-1, GIMAP7, TRAV8-2, EVI2B, KIF2B, C5orf52, PRKCB, PTGDR, L3MBTL3, MYCT1, PAX5,
FAM13B, CCR2, HCLS1, ANO2, FO538757.2, AC010731.4, NCF1, IL27, GLRA4, IL2RB, SIGLEC17P, TXK, BCL2L2-PABPN1, MNDA, TRDN, OCSTAMP, GYPB, CD48, IGHV4-4, RASSF2, TRAT1, CTB-133G6.1, TNMD, TRGC1, PIK3CG,
S100A8, CD180, DOCK8, STON1-GTF2A1L, BHLHE22, IKZF1, S100A12, MS4A6E, DOCK2, BCL11A, TASL, TSNAX-DISC1, KRT1, BTNL10P, TBX21, CST7, CYTL1, IGLV3-27, FGR, STK17B, JAML, CD79B, RCSD1, GSTA6P, HACD4,
STX11, CPNE5, FYB1, LYVE1, KLRC4-KLRK1, TRGV7, SMAP2, RP11-206L10.8, GPR174, C11orf21, KRT72, WDFY4, CLEC17A, AC013264.1, DDX11L9, TRAV26-1, SP140, IL16, PTPN22, OR13D3P, ARHGDIB, BIN2, MTRNR2L2, UTS2, APBB1IP

Transcription factor: HSF5 (heat shock transcription factor 5)
